JUN kinase kinase activity
Homo sapiens, Gene Ontology annotations

Catalysis of the phosphorylation of tyrosine and threonine residues in a c-Jun NH2-terminal kinase (JNK), a member of a subgroup of mitogen-activated protein kinases (MAPKs), which signal in response to cytokines and exposure to environmental stress. JUN kinase kinase (JNKK) is a dual-specificity protein kinase kinase and requires activation by a serine/threonine kinase JUN kinase kinase kinase.

Identifier: GO:0008545
Synonyms: JNKK
Parent terms: is a MAP kinase kinase activity
Aspect: molecular function
Evidence codes: IBA biological aspect of ancestor; ISS sequence or structural similarity; TAS traceable author statement

Genes annotated directly (2):
- MAP2K7 (mitogen-activated protein kinase kinase 7): enables, TAS; ISS; IBA
- MAP2K4 (mitogen-activated protein kinase kinase 4): enables, TAS
